Set: MED19
Species: Homo sapiens
Database: Enrichr library huMAP
Set type: proteins that physically interact with the named protein or belong to its complex
Resource: http://proteincomplexes.org/

Genes (22):
CCNC, MED12, MED12L, MED13, MED14, MED15, MED16, MED17, MED18, MED20, MED22, MED23, MED24, MED25, MED26, MED27, MED29, MED31, MED4, MED6, MED7, MED9
